# ZNF777 (zinc finger protein 777)

Organism: Homo sapiens
Source: ChEA3 tissue library, liver
Content: genes co-expressed with the factor in samples of this tissue

Co-expressed genes (300):
ZNF282 SCAF1 EVI5L DDX54 INTS1 WIZ USP19 CACTIN PPP6R1 TRIM28 ZNF787 LONP1 DHX37 CENPB GJD3 SART1 GMEB2 NOL6 DHX30 RBM15B UPF1 ZNF628 CCDC71 SBF1 BAG6
ZNF865 SNX8 IRF2BP1 KHSRP MAP3K10 U2AF2 DDX49 GATAD2A ZNF746 TAF6 UBE2M ZNF579 SH3BP5L ZBTB12 PPP1R37 VARS1 IPO4 NACC1 PTPN23 EIF4G1 CSNK1G2 NELFB MED24 SETD1A ZNF598
CHERP CIZ1 TMEM201 TSSK6 SENP3 BTBD2 RNF31 CCDC9 MYBBP1A IPO13 REXO4 CTB-50L17.10 GSK3A DVL1 AP5Z1 SNAPC4 RNF187 RNF40 NOC2L SH3GL1 MAP2K7 RAB35 ATAD3A DNAAF5 RPTOR
C19orf47 GTF2F1 DCTN1 BORCS8-MEF2B HNRNPUL1 XAB2 PRPF19 MAP2K2 PIK3R2 MAFG FXR2 SCRIB RAVER1 CEP131 NDOR1 STRN4 TIGD5 ZMYND19 FBRSL1 SMARCA4 PTBP1 IP6K1 DHX16 CARM1 NCKAP5L
DHX34 POLRMT CIC FTSJ3 ZNF319 APC2 EIF3B CCDC97 SAMD4B FOXK2 EPN1 INO80B PRRC2A AP2A1 LSM14B HCFC1 TMEM250 DCAF15 ABCF1 PHRF1 BRPF1 HMGXB3 ZNF142 BICRA RBM42
RP11-958N24.1 TNRC18 MEX3D DHX38 SAP130 PPP1R12C ANAPC2 RAPGEF1 ERF AGAP3 RRP9 KIF7 ATP13A1 USP5 HDAC5 ESS2 TBC1D10B TAOK2 MEN1 ALYREF CAPN15 SRM PPAN MYPOP ARHGAP39
BRF1 TSSK5P GCN1 DMWD RTEL1 MICALL1 WDR4 RRS1 MARK4 ZNF212 TRMT61A PSMD3 AMBRA1 PPAN-P2RY11 AXIN1 NPLOC4 BOP1 CTBP1 FKRP SMPD4 ARHGDIA GNA12 PDAP1 FGFRL1 SF3A1
CPSF1 B3GALT6 DOHH ABHD16B ZC3H18 PELP1 ZBTB17 PLEKHM2 RFX1 REPIN1 FOXP4 MLLT1 FAM222A SGTA SPINDOC PIP5K1C POLD1 PCNX3 ZBTB47 PKN1 PLEC ABCF2 MED22 KRABD3 MAP7D1
EHMT2 SACK1H SEPTIN9 IRAK1 MBD3 KLF16 RPS6KA4 SRF INCENP ZC3H7B TRAF7 POLR1A ENTREP3 HNRNPUL2-BSCL2 VPS18 CTDP1 DGKZ RRP1B ZNF219 ZNF503 NCOR2 ZNF783 ATG9A SYMPK NFKBIL1
ATF6B YKT6 ABL1 ZNF784 ZNF213 HPS6 DDX23 PLOD3 ABCD1 AARS1 UNKL SLC4A2 PIAS4 SMYD5 CCAR2 QSOX2 RNPEPL1 RAI1 ZFPM1 DAZAP1 NOC4L MED25 SPATA2 PES1 KIAA2013
GNB2 NOM1 GNA11 FKBP8 AP3D1 CBX4 HSF1 RECQL4 TBL3 FBXO46 B4GALT2 VAC14 CPSF4 TFE3 CPLANE2 CC2D1B PAK4 PATZ1 QARS ZNF335 CCDC102A ZC3H4 CAMSAP1 BYSL NCDN
KLC2 ZDHHC8 TSNARE1 RNF216 PKD1P1 PNPLA6 DUS1L SOX12 FRS3 RPL28 LARP1 SNRNP200 RPAP1 TLE5 RABL6 NAIF1 MTA1 BCL2L2-PABPN1 PDCD11 AP1B1 ABHD8 DVL2 DVL3 CAD SLX9
